protein deglycation
Canis lupus familiaris, Gene Ontology annotations

The removal of a sugar or dicarbonyl from a glycated protein.

Identifier: GO:0036525
Parent terms: is a protein repair; is a protein modification process
Aspect: biological process
Evidence codes: IBA biological aspect of ancestor

Genes annotated directly (2):
- FN3K (fructosamine 3 kinase): involved in, IBA
- FN3KRP (fructosamine 3 kinase related protein): involved in, IBA
